Organism: Homo sapiens
Source: miEAA, NPInter mature

microRNAs (26):
- hsa-miR-10a-3p
- hsa-miR-144-3p
- hsa-miR-152-3p
- hsa-miR-181b-3p
- hsa-miR-186-3p
- hsa-miR-193b-3p
- hsa-miR-196b-3p
- hsa-miR-199a-5p
- hsa-miR-199b-5p
- hsa-miR-212-5p
- hsa-miR-22-3p
- hsa-miR-3129-5p
- hsa-miR-330-3p
- hsa-miR-346
- hsa-miR-34a-3p
- hsa-miR-34c-5p
- hsa-miR-362-5p
- hsa-miR-412-3p
- hsa-miR-425-5p
- hsa-miR-4262
- hsa-miR-449a
- hsa-miR-449b-3p
- hsa-miR-486-3p
- hsa-miR-489-3p
- hsa-miR-582-3p
- hsa-miR-708-3p

microRNA set: ZFAS1
